TG(20:2n6/20:4(8Z,11Z,14Z,17Z)/18:3(9Z,12Z,15Z))
Homo sapiens, Harmonizome dataset HMDB Metabolites of Enzymes

Link: http://www.hmdb.ca/metabolites/HMDB53595
Set type: metabolite
Association: protein-metabolite associations by manual literature curation
Measurement: association by literature curation

Genes (34):
- LPL (lipoprotein lipase)
- DGAT2 (diacylglycerol O-acyltransferase 2)
- CEL (carboxyl ester lipase)
- DGAT1 (diacylglycerol O-acyltransferase 1)
- MTTP (microsomal triglyceride transfer protein)
- PLB1 (phospholipase B1)
- LIPA (lipase A, lysosomal acid type)
- CPT1A (carnitine palmitoyltransferase 1A)
- LIPF (lipase F, gastric type)
- MOGAT1 (monoacylglycerol O-acyltransferase 1)
- SLC27A1 (solute carrier family 27 member 1)
- PNLIPRP2 (pancreatic lipase related protein 2 (gene/pseudogene))
- MOGAT3 (monoacylglycerol O-acyltransferase 3)
- APOA5 (apolipoprotein A5)
- APOB (apolipoprotein B)
- MGLL (monoglyceride lipase)
- PNPLA4 (patatin like domain 4, phospholipase and triacylglycerol lipase)
- CPT1B (carnitine palmitoyltransferase 1B)
- PNLIP (pancreatic lipase)
- APOE (apolipoprotein E)
- APOA1 (apolipoprotein A1)
- PNPLA3 (patatin like domain 3, 1-acylglycerol-3-phosphate O-acyltransferase)
- APOC3 (apolipoprotein C3)
- CETP (cholesteryl ester transfer protein)
- LIPC (lipase C, hepatic type)
- CD36 (CD36 molecule (CD36 blood group))
- APOA4 (apolipoprotein A4)
- LIPG (lipase G, endothelial type)
- MOGAT2 (monoacylglycerol O-acyltransferase 2)
- LIPE (lipase E, hormone sensitive type)
- CES1 (carboxylesterase 1)
- PNLIPRP1 (pancreatic lipase related protein 1)
- P4HB (prolyl 4-hydroxylase subunit beta)
- CPT2 (carnitine palmitoyltransferase 2)
